Organism: Danio rerio
Source: FishEnrichr library Phenotype GeneRIF
Set type: genes linked to the term through PubMed papers that mention both

Genes (13):
- ninl (ninein-like)
- opn1lw1 (opsin 1 (cone pigments), long-wave-sensitive, 1)
- lbhl (LBH regulator of WNT signaling pathway, like)
- neurod1 (neuronal differentiation 1)
- her4.2 (hairy-related 4, tandem duplicate 2)
- kif7 (kinesin family member 7)
- mdka (midkine a)
- otx2b (orthodenticle homeobox 2b)
- kif17 (kinesin family member 17)
- gatd3l (glutamine amidotransferase class 1 domain containing 3, like)
- opn1lw2 (opsin 1 (cone pigments), long-wave-sensitive, 2)
- ubr3 (ubiquitin protein ligase E3 component n-recognin 3)
- dzank1 (double zinc ribbon and ankyrin repeat domains 1)

Set: eye photoreceptor cell differentiation
